microRNA set: Map1a
Species: Mus musculus
Database: miEAA, miRTarBase mature

microRNAs (12):
- mmu-miR-129-5p
- mmu-miR-15a-5p
- mmu-miR-17-5p
- mmu-miR-181a-5p
- mmu-miR-26a-5p
- mmu-miR-344d-3p
- mmu-miR-344e-3p
- mmu-miR-34b-5p
- mmu-miR-362-5p
- mmu-miR-410-3p
- mmu-miR-5101
- mmu-miR-7b-5p
